Organism: Homo sapiens
Source: Harmonizome dataset Pathway Commons Protein-Protein Interactions
Set type: interacting protein
Association: protein-protein associations from low-throughput or high-throughput protein-protein interaction data
Measurement: association by data aggregation

Genes (13):
SCTR, DYNLL2, AP2M1, CLTA, AP2S1, AP2A2, AP2B1, NTRK1, SH3GL2, AP2A1, GPBP1, NGF, FHL5

Gene set: DNAL4
dynein, axonemal, light chain 4. This gene encodes an axonemal dynein light chain which functions as a component of the outer dynein arms complex. This complex acts as the molecular motor that provides the force to move cilia in an ATP-dependent manner. The encoded protein is expressed in tissues with motile cilia or flagella and may be involved in the movement of sperm flagella. [provided by RefSeq, Dec 2014] (NCBI Entrez Gene Database, 10126)
Link: http://www.ncbi.nlm.nih.gov/gene/10126
